GO term: regulation of cilium assembly
Species: Mus musculus
Database: Gene Ontology annotations
Description: Any process that modulates the frequency, rate or extent of cilium assembly.
Identifier: GO:1902017
Synonyms: regulation of ciliogenesis
Parent terms: is a regulation of plasma membrane bounded cell projection assembly; is a regulation of organelle assembly
Regulates: regulates cilium assembly
Child terms with annotated genes: positive regulation of cilium assembly (41); negative regulation of cilium assembly (26); regulation of non-motile cilium assembly (16); regulation of motile cilium assembly (4)
Aspect: biological process
Evidence codes: IBA biological aspect of ancestor; IEA electronic annotation; IMP mutant phenotype; ISO sequence orthology; ISS sequence or structural similarity; NAS non-traceable author statement

Genes annotated directly (24):
- Cyld (CYLD lysine 63 deubiquitinase): involved in, IMP PMID:25134987
- Ift46 (intraflagellar transport 46): acts upstream of or within, ISO PMID:17312020
- Cdkl1 (cyclin dependent kinase like 1): involved in, ISS
- Adamts16 (ADAM metallopeptidase with thrombospondin type 1 motif 16): involved in, ISO; IEA
- Cntrob (centrobin, centrosomal BRCA2 interacting protein): involved in, IEA
- Odf2 (outer dense fiber of sperm tails 2): involved in, IBA; ISO
- Fuz (fuzzy planar cell polarity protein): involved in, NAS PMID:27158779
- Intu (inturned planar cell polarity protein): involved in, NAS PMID:27158779
- Noto (notochord homeobox): acts upstream of or within, IMP (occurs in embryo) PMID:17884984
- Ift140 (intraflagellar transport 140): involved in, IEA; ISO
- Odad3 (outer dynein arm docking complex subunit 3): involved in, IMP PMID:24067530
- Syne2 (spectrin repeat containing, nuclear envelope 2): involved in, IMP PMID:19596800; IBA; IEA
- Dynlt2b (dynein light chain Tctex-type 2B): involved in, IEA
- Ift88 (intraflagellar transport 88): involved in, IMP PMID:24089209; IEA
- Syne1 (spectrin repeat containing, nuclear envelope 1): involved in, IMP PMID:19596800; IBA; IEA
- Mapk15 (mitogen-activated protein kinase 15): involved in, IMP PMID:25823377; ISS; IEA; ISO
- Atg5 (autophagy related 5): involved in, IMP PMID:24089205; IMP PMID:24089209
- Wdpcp (WD repeat containing planar cell polarity effector): involved in, NAS PMID:27158779
- Cdkl5 (cyclin dependent kinase like 5): involved in, ISS; ISO
- Dcdc2a (doublecortin domain containing 2a): involved in, ISS; IBA; ISO
- Sdccag8 (serologically defined colon cancer antigen 8): involved in, IMP PMID:27224062; IEA; ISO
- Ift20 (intraflagellar transport 20): involved in, IMP PMID:24089209
- Rabep2 (rabaptin, RAB GTPase binding effector protein 2): involved in, IEA; ISO
- Atg3 (autophagy related 3): involved in, IMP PMID:24089205

Genes annotated directly: involved in, ISS; IEA; ISO (6):
- Arf4 (ARF GTPase 4)
- Dync2li1 (dynein cytoplasmic 2 light intermediate chain 1)
- Mcidas (multiciliate differentiation and DNA synthesis associated cell cycle protein)
- Rab11a (RAB11A, member RAS oncogene family)
- Rab11b (RAB11B, member RAS oncogene family)
- Rab11fip3 (RAB11 family interacting protein 3 (class II))

Complexes and other annotated entities (1):
- CPLANE complex: involved in, NAS PMID:27158779

Further genes annotated to more specific terms (60):
Rab29, Kif24, Cep97, Kctd17, Tchp, Rp1, Usp9x, Gsk3b, Mir129-2, Rabl3, Cdk10, Marchf7, Cep135, Tmem67, Kctd10, Saxo1, Tapt1, Dnm2, Crocc, Bbs4, Dzip1, Rab10, Luzp1, Ppp1r35, Yap1,
Ccp110, Arhgap35, Tbc1d30, Cep120, Tbc1d7, Odf2l, Cul3, Tmem216, Lpar1, Cep128, Septin9, Limk2, Mphosph9, Mns1, Wrap73, Trim32, Mak, Cpap, Hap1, Entr1, Pqbp1, Evi5l, Htt, Wdr44, Lima1,
Dynll1, Zmynd10, Gdi2, Mark4, Ttbk2, Akt1, Tesk1, Rbx1, Atmin, Ccdc88a
